Set: PC(14:1(9Z)/20:1(11Z))
Species: Homo sapiens
Database: Harmonizome dataset HMDB Metabolites of Enzymes
Link: http://www.hmdb.ca/metabolites/HMDB07912
Set type: metabolite
Association: protein-metabolite associations by manual literature curation
Measurement: association by literature curation

Genes (77):
PLB1, ATP11B, APOA5, PLA2G1B, SGMS2, PLD2, LYPLA2, PLSCR5, CHPT1, PLTP, PITPNA, PLA2G2A, PLCD3, ATP8A2, PLA2G10, PLA2G4E, ATP11A, LRAT, CEPT1, SGMS1, ATP8B4, ATP11C, PCYT1A, PLD3, PLA2G2F,
PLA2G6, ATP10A, LYPLA1, PLA2G2C, PLD6, PLA2G12B, ATP8B1, PITPNM1, ARFGAP1, PITPNM3, ATP10B, PLA2G3, PLA2G4D, PEBP1, PLA2G4C, ATP10D, LPCAT3, PLA2G2D, PEBP4, CHKA, LPCAT2, SCGB1A1, PLSCR3, ATP9A, ATP8B3,
PLA2G15, PNPLA6, PLA2G4A, PLA2G2E, PITPNB, ATP8A1, PLA2G12A, MOGAT2, PLSCR4, PTDSS1, BDH1, PLD4, PLA2G4B, ATP8B2, PLA2G4F, PCTP, LCAT, PLA2G5, PEMT, LPCAT1, PITPNM2, PLSCR2, PLSCR1, CLC, PCYT1B,
ABCB4, PLD1
